# tRNA methylation

Organism: Homo sapiens
Source: Gene Ontology annotations
Aspect: biological process
Evidence codes: IBA biological aspect of ancestor; IDA direct assay; IEA electronic annotation; IGI genetic interaction; IMP mutant phenotype

The posttranscriptional addition of methyl groups to specific residues in a tRNA molecule.

Genes annotated directly (20):
- TRMO (tRNA methyltransferase O): involved in, IDA PMID:25063302
- TRMT6 (tRNA methyltransferase 6 non-catalytic subunit): involved in, IEA
- TRDMT1 (tRNA aspartic acid methyltransferase 1): acts upstream of or within, IDA PMID:16424344
- THADA (THADA armadillo repeat containing): involved in, IGI with UniProtKB:Q03496 PMID:25404562
- ALKBH8 (alkB homolog 8, tRNA methyltransferase): involved in, IDA PMID:20308323; IMP PMID:31079898; IBA; IEA
- NSUN2 (NOP2/Sun RNA methyltransferase 2): involved in, IDA PMID:17071714; IDA PMID:31287866; IEA
- METTL6 (methyltransferase 6, tRNA N3-cytidine): involved in, IDA PMID:32923617; IDA PMID:34268557; IDA PMID:34862464; IDA PMID:34922197; 1 more
- TRMT61A (tRNA methyltransferase 61A): involved in, IEA; IBA
- TRMT10A (tRNA methyltransferase 10A): involved in, IDA PMID:25053765
- TARBP1 (tRNA guanosine 2 -O-methyltransferase TARBP1): involved in, IMP PMID:38867004; IEA; IBA
- METTL2A (methyltransferase 2A, tRNA N3-cytidine): involved in, IDA PMID:34268557; IEA
- TRMT13 (tRNA methyltransferase 13): involved in, IEA; IBA
- NSUN6 (NOP2/Sun RNA methyltransferase 6): involved in, IDA PMID:28531330
- BCDIN3D (BCDIN3 domain containing RNA methyltransferase): involved in, IDA PMID:28119416; IDA PMID:31919512
- TRMT112 (tRNA methyltransferase activator subunit 11-2): involved in, IDA PMID:34669960; IMP PMID:34669960
- THUMPD3 (THUMP domain 3 tRNA guanosine methyltransferase): involved in, IDA PMID:34669960; IMP PMID:34669960; IBA
- METTL2B (methyltransferase 2B, tRNA N3-cytidine): involved in, IMP PMID:21518805; IEA
- FTSJ1 (FtsJ RNA 2'-O-methyltransferase 1): involved in, IGI with UniProtKB:P38238 PMID:25404562; IMP PMID:36720500; IEA
- TRMT5 (tRNA methyltransferase 5): involved in, IEA
- TRMT61B (tRNA methyltransferase 61B): involved in, IEA; IBA

Genes annotated directly: involved in, IBA (9):
GTPBP3, LCMT2, METTL1, THUMPD2, TRMT44, TRMT9B, TYW2, TYW3, WDR6

Complexes and other annotated entities (1):
- THUMPD3-TRM112 methyltransferase complex: involved in, IDA PMID:34669960

Further genes annotated to more specific terms (10):
- SARS1 (seryl-tRNA synthetase 1)
- TRMT1L (tRNA methyltransferase 1L)
- DALRD3 (DALR anticodon binding domain containing 3)
- TRMT10B (tRNA methyltransferase 10B)
- METTL8 (methyltransferase 8, tRNA N3-cytidine)
- TRMT1 (tRNA methyltransferase 1)
- HSD17B10 (hydroxysteroid 17-beta dehydrogenase 10)
- NSUN3 (NOP2/Sun RNA methyltransferase 3)
- TRMT10C (tRNA methyltransferase 10C, mitochondrial RNase P subunit)
- WDR4 (WDR4 tRNA N7-guanosine methyltransferase non-catalytic subunit)

Identifier: GO:0030488
Parent terms: is a RNA methylation; is a tRNA modification
Child terms with annotated genes: tRNA nucleoside ribose methylation (3); tRNA N1-guanine methylation (3); tRNA N2-guanine methylation (2); tRNA C5-cytosine methylation (3); mitochondrial tRNA methylation (3); tRNA (guanine-N7)-methylation (2); tRNA C3-cytosine methylation (4)
